# Abnormality of masseter muscle

Organism: Homo sapiens
Source: Human Phenotype Ontology gene annotations

An abnormality of a masseter muscle.

Genes with this phenotype in their diseases (8):
- ABCD3 (ATP binding cassette subfamily D member 3): Oculopharyngodistal myopathy (ORPHA:98897, occasional)
- CACNA1S (calcium voltage-gated channel subunit alpha1 S): Malignant hyperthermia of anesthesia (ORPHA:423, occasional)
- GIPC1 (GIPC PDZ domain containing family member 1): Oculopharyngodistal myopathy (ORPHA:98897, occasional)
- LRP12 (LDL receptor related protein 12): Oculopharyngodistal myopathy (ORPHA:98897, occasional)
- NOTCH2NLC (notch 2 N-terminal like C): Oculopharyngodistal myopathy (ORPHA:98897, occasional)
- NUTM2B-AS1 (NUTM2B antisense RNA 1): Oculopharyngodistal myopathy (ORPHA:98897, occasional)
- RILPL1 (Rab interacting lysosomal protein like 1): Oculopharyngodistal myopathy (ORPHA:98897, occasional)
- RYR1 (ryanodine receptor 1): Malignant hyperthermia of anesthesia (ORPHA:423, occasional)

Identifier: HP:3000005
Parent terms: is a Abnormality of masticatory muscle
